Gene set: fyve
Species: Homo sapiens
Database: Harmonizome dataset GeneRIF Biological Term Annotations
Set type: biological term
Association: gene-biological term associations from literature-supported statements describing functions of genes
Measurement: association by literature curation

Genes (13):
- AP3B1 (adaptor related protein complex 3 subunit beta 1)
- AP5B1 (adaptor related protein complex 5 subunit beta 1)
- EEA1 (early endosome antigen 1)
- HGS (hepatocyte growth factor-regulated tyrosine kinase substrate)
- MTMR3 (myotubularin related protein 3)
- PLEKHF1 (pleckstrin homology and FYVE domain containing 1)
- RAC1 (Rac family small GTPase 1)
- RUFY1 (RUN and FYVE domain containing 1)
- SPG11 (SPG11 vesicle trafficking associated, spatacsin)
- WDFY2 (WD repeat and FYVE domain containing 2)
- ZFYVE19 (zinc finger FYVE-type containing 19)
- ZFYVE26 (zinc finger FYVE-type containing 26)
- ZFYVE9 (zinc finger FYVE-type containing 9)
